Organism: Homo sapiens
Source: miEAA, miRPathDB GO Biological process mature

microRNAs (5):
- hsa-miR-1-3p
- hsa-miR-1-5p
- hsa-miR-126-3p
- hsa-miR-206
- hsa-miR-21-5p

microRNA set: regulation of axon extension involved in axon guidance
